GO term: regulation of mRNA catabolic process
Species: Candida albicans SC5314
Database: Gene Ontology annotations
Description: Any process that modulates the rate, frequency, or extent of a mRNA catabolic process, the chemical reactions and pathways resulting in the breakdown of RNA, ribonucleic acid, one of the two main type of nucleic acid, consisting of a long, unbranched macromolecule formed from ribonucleotides joined in 3',5'-phosphodiester linkage.
Identifier: GO:0061013
Parent terms: is a regulation of catabolic process; is a regulation of gene expression; is a regulation of mRNA metabolic process
Regulates: regulates mRNA catabolic process
Child terms with annotated genes: regulation of mRNA stability (24); regulation of nuclear-transcribed mRNA poly(A) tail shortening (1); positive regulation of mRNA catabolic process (20); regulation of nuclear mRNA surveillance of meiosis-specific transcripts (1); negative regulation of mRNA catabolic process (2)
Aspect: biological process
Evidence codes: IMP mutant phenotype

Genes annotated directly (1):
- ZSF1 (Zsf1p): acts upstream of or within, IMP PMID:25524641

Further genes annotated to more specific terms (26):
- CAALFM_C109070WA (poly(A)-specific ribonuclease)
- PAN3 (Pan3p)
- CAALFM_C701190WA (5'-(N(7)-methyl 5'-triphosphoguanosine)-(mRNA) diphosphatase)
- CAALFM_C102850WA (uncharacterized protein)
- CAALFM_C101470WA (mRNA-binding protein)
- CAALFM_C501300CA (mRNA-binding phosphate metabolism regulator)
- PUF3 (mRNA-binding protein)
- CAALFM_CR08930CA (uncharacterized protein)
- NAM7 (ATP-dependent RNA helicase)
- CAALFM_C103370WA (polyadenylate-binding protein)
- PSP2
- CCR4 (CCR4-NOT core exoribonuclease subunit)
- DHH1 (DExD/H-box ATP-dependent RNA helicase)
- TOR1 (phosphatidylinositol kinase-related protein kinase)
- CAALFM_C100330CA (CCR4-NOT core subunit)
- NOT3 (CCR4-NOT core subunit)
- DCP2 (decapping enzyme complex catalytic subunit)
- CAALFM_C603380WA (uncharacterized protein)
- CAALFM_CR03350CA (uncharacterized protein)
- NOT5 (CCR4-NOT core subunit)
- CAALFM_C404870CA (uncharacterized protein)
- POP2 (CCR4-NOT core DEDD family RNase subunit)
- CDC39 (CCR4-NOT core subunit)
- RPB7 (DNA-directed RNA polymerase II subunit)
- CAALFM_C703840WA (CCR4-NOT core subunit)
- CAALFM_C105420WA (uncharacterized protein)
